GO0045833 negative regulation of lipid metabolic process
Mus musculus, miEAA, miRWalk GO mature

microRNAs (1):
mmu-miR-122-5p
